ACO2 (Saccharomyces cerevisiae): relations recorded in curated interaction databases

ACO2 interacts with COX20 (IntAct/BioGRID) [PMID 16643908, 27550809]; MRPL16 (IntAct/BioGRID) [PMID 16554755]; NFU1 (BioGRID) [PMID 27532773]; PKP1 (IntAct) [PMID 16643908]; SSA2 (IntAct) [PMID 16429126].